# high grade glioma

Organism: Homo sapiens
Source: Rat Genome Database disease ontology annotations
Further genes annotated only to more specific terms: 322
Evidence codes: EXP inferred from experiment; IAGP association of genotype and phenotype; IDA direct assay; IEP expression pattern; IMP mutant phenotype; ISO sequence orthology; ISS sequence or structural similarity; TAS traceable author statement

A cell type cancer that has material basis in glial cells and is located in brain or located in spine.

Genes annotated directly (224):
- CSF1: ISO PMID:15728459
- IL2: treatment, IDA PMID:12864971
- DCN: disease progression, IMP PMID:15475879
- CDKN2B: EXP from CTD PMID:19578366
- COG5: IAGP from ClinVar; IAGP from ClinVar PMID:28492532
- PCMT1: ISO PMID:15857672
- SERPINE1: IEP PMID:14977830
- MYLK: EXP from CTD PMID:10232591
- NTRK3: EXP from CTD PMID:24705251
- MAP2K1: IMP PMID:21057530
- MDK: EXP from CTD PMID:21233844
- PRKCA: IAGP PMID:26671581
- IL7: ISO PMID:10078962
- TNF: EXP from CTD PMID:22199285 | treatment, IMP PMID:11810046
- GJA1: ISO PMID:22808518
- IL12B: EXP from CTD PMID:18176109
- IDH1: EXP from CTD PMID:19901110; IAGP from ClinVar PMID:19657110; IAGP from ClinVar PMID:20946881; 2 more | susceptibility, IAGP from OMIM
- HMGN5: EXP from CTD PMID:22109888
- NTRK1: EXP from CTD PMID:24705251
- DMXL1: EXP from CTD PMID:16865689
- CAV2: ISO PMID:22528460
- CD40: treatment, ISO PMID:24878890
- DNAJB6: IAGP from ClinVar PMID:28492532
- MMP2: treatment, ISO PMID:19292920
- ENTPD2: IDA PMID:19558578
- PSD3: EXP from CTD PMID:16865689
- BRD7: IEP PMID:24404152
- CLCN2: EXP from CTD PMID:12843258
- TRPV4: EXP from CTD PMID:33629929
- QRICH1: IAGP from ClinVar PMID:25741868
- BAD: ISO PMID:16944316
- PLK1: EXP from CTD PMID:22000864
- PTGS2: EXP from CTD PMID:15561105
- POT1: IAGP from ClinVar PMID:17576681; IAGP from ClinVar PMID:24686846; IAGP from ClinVar PMID:24686849; 4 more
- IL10: susceptibility, IAGP PMID:20406895
- LGALS3: disease progression, ISO PMID:23179497
- EGFR: IAGP from ClinVar; IAGP from ClinVar PMID:28492532; IEP PMID:7606735 | treatment, ISO PMID:10616092
- STT3A: IAGP from ClinVar PMID:25741868
- FGFR1 (fibroblast growth factor receptor 1): EXP from CTD PMID:23583981
- CCND1: ISO PMID:21844184 | disease progression, IEP PMID:21844184 | susceptibility, IAGP PMID:22304571
- CAMK2B: disease progression, ISO PMID:15750623
- XRCC1: EXP from CTD PMID:25227852; IAGP from ClinVar | susceptibility, IAGP PMID:23534771
- ACVR1: EXP from CTD PMID:24705251; IAGP from ClinVar
- BRCA2: EXP from CTD; IAGP from OMIM; IAGP from ClinVar PMID:10227398; 35 more
- GDNF: EXP from CTD PMID:19138852
- HEXA (hexosaminidase subunit alpha): IAGP from ClinVar PMID:10083731
- HELLS: severity, IEP PMID:28042322
- MTOR: severity, IEP PMID:20878445
- ATP1B2: EXP from CTD PMID:16865689; IAGP from ClinVar
- H3C2: EXP from CTD PMID:22286216
- NDRG4: IAGP from ClinVar | disease progression, IEP PMID:22399192
- MIR215: disease progression, IEP PMID:28573541
- RTEL1: EXP from CTD PMID:19578366
- ROS1: EXP from CTD PMID:19276365
- KRAS: severity, IEP PMID:22207524; ISO PMID:19435821
- PHLDB1 (pleckstrin homology like domain family B member 1): EXP from CTD PMID:19578367
- FAS: severity, ISO PMID:11440439
- CCN1: exacerbates, IMP PMID:15026334
- CXCR3: ISO PMID:16434036
- LZTR1: IAGP from ClinVar PMID:25741868
- RAF1: EXP from CTD PMID:23583981; IAGP from ClinVar
- SDHAF2: IAGP from ClinVar PMID:16199547
- MKI67: ISO PMID:22262719
- MGMT: EXP from CTD PMID:16033832
- B9D1: IAGP from ClinVar PMID:17576681
- IGFBP3: severity, IEP PMID:21788435
- TP53: EXP from CTD PMID:16899598; IAGP from ClinVar; IAGP from OMIM; 21 more
- BMPR1A: IAGP from ClinVar PMID:26467025
- PLEKHG5: IAGP from ClinVar; IAGP from ClinVar PMID:16199547
- MOCS1: IAGP from ClinVar PMID:25741868
- F2 (coagulation factor II, thrombin): treatment, ISO PMID:15975137
- CAV1: ISO PMID:22528460
- TSC1: IAGP from ClinVar PMID:25741868
- HDAC3: IAGP from ClinVar | disease progression, IEP PMID:23685192
- PLAU: severity, IEP PMID:7604873
- MYH14: IAGP from ClinVar; IAGP from ClinVar PMID:28492532
- SPHK1: ISO PMID:17316399
- SPP1: EXP from CTD PMID:16651633; ISO PMID:16651633
- NOS3: IEP PMID:14672505
- CTSB: ISO PMID:17287256
- DNMT1: IAGP from ClinVar; IAGP from ClinVar PMID:25741868
- NLRP1: IAGP from ClinVar PMID:25741868
- PIK3R3: treatment, IEP PMID:28260020
- POU5F1: EXP from CTD PMID:35506701
- IL4: treatment, ISO PMID:9973213
- CDKN1A: severity, IDA PMID:20844987; IEP PMID:18791688 | treatment, IMP PMID:9144534
- XRCC3: susceptibility, IAGP PMID:23534771
- PTPN11: IAGP from ClinVar PMID:11704759
- HMGB1: treatment, ISO PMID:10830965
- RASSF1: TAS PMID:17325427
- CCDC26: EXP from CTD PMID:19578367; IAGP from ClinVar | susceptibility, IAGP from OMIM
- C3: IAGP from ClinVar | treatment, ISO PMID:21678475
- MAPK3: ISO PMID:27256374
- FLT3LG: treatment, IMP PMID:15564139
- NTRK2: EXP from CTD PMID:24705251
- NADSYN1: IAGP from ClinVar | susceptibility, IAGP PMID:22740028
- HLA-B: EXP from CTD PMID:14511464
- KDR: disease progression, ISO PMID:20501615 | severity, IEP PMID:10506722
- ATG7: treatment, ISO PMID:25542083
- PIK3R1: IAGP from ClinVar; IAGP from ClinVar PMID:27048880
- CAT: EXP from CTD PMID:21138464; IAGP from ClinVar
- BDKRB2: ISO PMID:20080302
- ERCC1: susceptibility, IAGP PMID:25867436
- EGF: susceptibility, IAGP PMID:17473192; IAGP PMID:22106858
- YEATS4: ISO PMID:11521196
- SLC6A3: ISO PMID:14698456
- AREG: ISO PMID:8621257
- E2F3: disease progression, IEP PMID:28337965
- HLA-C: EXP from CTD PMID:14511464
- MYBL1: EXP from CTD PMID:23583981
- OPA1 (OPA1 mitochondrial dynamin like GTPase): IAGP from ClinVar PMID:25741868
- SOD1: EXP from CTD PMID:11861405
- APOD (apolipoprotein D): EXP from CTD PMID:16865689; IAGP from ClinVar
- CNTN2: severity, IEP PMID:11280781
- MET (MET proto-oncogene, receptor tyrosine kinase): IAGP from ClinVar; ISO PMID:18194445
- PTEN: EXP from CTD PMID:12085208; IAGP from ClinVar; IAGP from OMIM; 23 more
- ISG15: EXP from CTD PMID:35506701
- LIG4: IAGP PMID:23663450
- F5: IAGP from ClinVar PMID:28492532
- XBP1: EXP from CTD PMID:21138464
- CLCN5: EXP from CTD PMID:12843258
- TES: disease progression, IDA PMID:27899997
- NF1: EXP from CTD PMID:25119042; IAGP from ClinVar; IAGP from ClinVar PMID:10712197; 2 more | disease progression, IAGP PMID:26190195
- NFAT5: IAGP from ClinVar PMID:28492532
- CDK6: IAGP PMID:9102208 | severity, IEP PMID:22736304
- IL18: treatment, ISO PMID:18725309
- FTH1: EXP from CTD PMID:21385903
- ARAF: disease progression, IEP PMID:27852048
- PDAP1: severity, IEP PMID:27448842
- HSPA5: IEP PMID:21112319
- NEK1 (NIMA related kinase 1): IAGP from ClinVar; IAGP from ClinVar PMID:22499340
- EFL1: EXP from CTD PMID:25015090
- HGF (hepatocyte growth factor): IAGP from ClinVar | disease progression, IEP PMID:12115353
- ATRX: EXP from CTD PMID:23583981; IAGP from ClinVar; IAGP PMID:23104868; 1 more
- BARHL1: IEP PMID:28956815
- FBXW7: EXP from CTD PMID:18931460
- HOXD11 (homeobox D11): EXP from CTD PMID:33614284
- EHD1: EXP from CTD PMID:35616188
- ATF5 (activating transcription factor 5): EXP from CTD PMID:28861715
- MTHFR: IAGP from ClinVar PMID:25736335
- H3-3A: EXP from CTD PMID:22286216
- SLC44A1: IAGP PMID:26671581
- DCX: ISO PMID:17178868 | disease progression, IEP PMID:21477071 | treatment, ISO PMID:19681167
- ST6GAL1: IAGP from ClinVar | treatment, ISO PMID:11559557
- PPM1D: EXP from CTD PMID:24880341; IAGP from ClinVar
- PDE1C: IAGP from ClinVar PMID:25741868
- GPC3: IAGP from ClinVar PMID:24033266
- FAM107A: EXP from CTD PMID:16865689
- FGF2: EXP from CTD PMID:10673511
- POLE: IAGP from ClinVar PMID:25741868
- BMI1: EXP from CTD PMID:23383216
- HLA-A: EXP from CTD PMID:14511464; IAGP from ClinVar
- ASPM (assembly factor for spindle microtubules): disease progression, IEP PMID:20142996
- EFEMP1: IEP PMID:19887559
- UBE2K: EXP from CTD PMID:38963134
- KDM5B: IAGP from ClinVar; IMP PMID:25450384 | disease progression, IEP PMID:25450384
- TNC: IAGP from ClinVar; ISO PMID:16928692
- SH3GL1: disease progression, IDA PMID:23050879; ISO PMID:23050879 | severity, IEP PMID:23050879
- TMEM165: IAGP from ClinVar PMID:28492532
- CP: IAGP from ClinVar PMID:28492532
- RNF43: exacerbates, IEP PMID:25755738
- NDUFS2: IAGP from ClinVar PMID:20818383
- ERCC2: susceptibility, IAGP PMID:11319176
- CYP2E1: IAGP PMID:12540498
- ANGPT1 (angiopoietin 1): TAS PMID:16389943
- CHAF1B: disease progression, IEP PMID:24039914
- SLC7A5: ameliorates, ISO PMID:16496379
- SLC2A2: IAGP from ClinVar PMID:11810292
- IGF1: severity, IEP PMID:21788435
- DLK1: IEP PMID:16288219
- SLC5A5: EXP from CTD PMID:12489024
- DLL4: ameliorates, ISO PMID:17183313
- AKT2: IEP PMID:19330838; ISO PMID:19330838
- PDGFRA: IAGP from ClinVar; IAGP from ClinVar PMID:27993330
- MYB: EXP from CTD PMID:23583981
- DDR1: IAGP from ClinVar | severity, IEP PMID:16652150
- MSH6: IAGP from ClinVar PMID:10471527
- SIRT2 (sirtuin 2): treatment, ISO PMID:23522375
- GSTM3: IAGP from ClinVar; IAGP PMID:16598069
- CSRP2: EXP from CTD PMID:38744347
- SUZ12 (SUZ12 polycomb repressive complex 2 subunit): EXP from CTD PMID:25119042
- IL12A: EXP from CTD PMID:18176109
- CLCN3: EXP from CTD PMID:12843258; IAGP from ClinVar
- CC2D2A: IAGP from ClinVar PMID:25741868
- LTA: treatment, IDA PMID:1883913
- PDGFA: IMP PMID:21490965
- BRAF: EXP from CTD PMID:23583981
- TNFSF10: EXP from CTD PMID:16820965; IAGP from ClinVar
- GSTP1: EXP from CTD PMID:16899598 | susceptibility, IAGP PMID:15006924
- PIK3CA (phosphatidylinositol-4,5-bisphosphate 3-kinase catalytic subunit alpha): IAGP from ClinVar PMID:15016963; IAGP from ClinVar PMID:15647370; IAGP from ClinVar PMID:17376864; 2 more
- TERT: EXP from CTD PMID:18021753; IAGP from ClinVar PMID:23348503
- CHI3L1: EXP from CTD PMID:20506295
- ERBB2: EXP from CTD; IAGP from OMIM; IAGP from ClinVar PMID:25741868
- XAF1: EXP from CTD PMID:28122345
- SMCHD1: IAGP from ClinVar PMID:25741868
- BIRC5: ISO PMID:17701349
- ERCC5: susceptibility, IAGP PMID:23534771
- CTNNB1: IAGP from ClinVar; IAGP from ClinVar PMID:10597266; IAGP from ClinVar PMID:24614104
- SOX6: IDA PMID:15696967
- BCAN: IEP PMID:16061654; ISO PMID:12799382 | severity, IEP PMID:23253190; ISO PMID:11585735
- CAMK2A (calcium/calmodulin dependent protein kinase II alpha): IAGP from ClinVar | disease progression, IEP PMID:29393370
- CDKN2A: EXP from CTD PMID:15814359 | disease progression, IAGP PMID:11314047
- TFRC: EXP from CTD PMID:16904380
- HRAS: EXP from CTD PMID:30619488; ISS from MouseDO
- STMN1: EXP from CTD PMID:17440165; IAGP from ClinVar
- IFNG: ISO PMID:10078962
- CCR4: EXP from CTD PMID:17522861
- CHAF1A: susceptibility, IAGP PMID:18048407
- E2F1: severity, IEP PMID:28042322
- CAMKK2: disease progression, IEP PMID:27012733
- AMOTL1: EXP from CTD PMID:34480788
- CD80: ISO PMID:10078962
- GSTM1: severity, IAGP PMID:10965818
- IGF1R (insulin like growth factor 1 receptor): IAGP PMID:18562769
- SETDB1: IAGP from ClinVar | severity, IEP PMID:23943221
- EPOR: IMP PMID:21749867
- EPO: IMP PMID:21749867
- QKI: EXP from CTD PMID:26829751
- ANGPT2 (angiopoietin 2): ISO PMID:18615861
- TRIM29: EXP from CTD PMID:30929997
- KMT2D: IAGP from ClinVar; IAGP from ClinVar PMID:24705251
- PDGFB: IMP PMID:21677873 | severity, IEP PMID:27448842; IMP PMID:26945107
- TOP2A: EXP from CTD PMID:18402387; IAGP from ClinVar
- CDK4: ISO PMID:21844184 | disease progression, IEP PMID:23761023

Genes annotated directly: IAGP from ClinVar (1293):
AADAT AAGAB AARS1 ABCB1 ABCB10 ABCB7 ABCC1 ABCC3 ABCC5 ABCC9 ABCE1 ABCF1 ABCG4 ABI2 ABRAXAS2 ACACB ACBD5 ACO1 ACSF2 ACSL3 ACTN1 ADAM29 ADAM9 ADAMTS10 ADAMTS19
ADAMTS20 ADAMTSL2 ADAP2 ADCY1 ADGRV1 ADISSP AGFG1 AGL AHSA1 AIMP1 AK2 AKAP9 AKNAD1 ALDH1L1 ALDH1L2 ALDH7A1 ALKBH1 ALKBH2 ALKBH6 ALMS1 AMFR AMZ1 AMZ2 ANK2 ANKFY1
ANKLE2 ANKRD17 ANKRD46 ANKS3 ANO8 ANXA6 AP2B1 AP5S1 APBB1IP APBB2 APTX AREL1 ARF5 ARFGEF3 ARHGAP21 ARHGAP27 ARHGAP32 ARHGAP44 ARHGEF18 ARHGEF2 ARHGEF25 ARHGEF26 ARID1B ARID4B ARL6IP5
ARMH3 ARPC2 ARVCF ASAP1 ASB4 ASCL1 ASH1L ASIC2 ASRGL1 ATAD2 ATF2 ATF6B ATG101 ATG2A ATP10B ATP11B ATP11C ATP13A1 ATP13A2 ATP13A3 ATP13A5 ATP23 ATP2A2 ATP2B2 ATP5F1C
ATP9B ATR ATRAID ATRNL1 B4GALNT1 B4GALNT4 B4GALT4 BAAT BAG4 BAG6 BAX BAZ1A BBX BCL2 BCL9 BCLAF1 BEND2 BIRC6 BLTP3B BRD2 BRMS1L BTBD1 BTN2A2 BUB1 BUD23
C12orf56 C1orf56 C2CD3 C9orf43 C9orf72 CA11 CACNA1A CACNA1B CACNA2D1 CACNG2 CADM1 CADPS CALN1 CAMK2G CAMSAP2 CAND1 CAPN15 CASKIN1 CATSPERE CBY1 CCDC106 CCDC137 CCDC144A CCDC146 CCDC158
CCDC159 CCDC18 CCDC22 CCDC32 CCDC6 CCDC85A CCHCR1 CCNL1 CCNT2 CCR8 CCT3 CCT7 CD109 CD200 CD2AP CD72 CDC27 CDC42SE2 CDC6 CDH9 CDK1 CDK16 CDK19 CDK7 CDKN3
CDYL CEBPZ CELSR2 CEP104 CEP162 CEP250 CEP44 CEP97 CERCAM CES3 CFAP210 CFAP263 CFAP300 CFAP46 CFL1 CHCHD2 CHD1 CHD3 CHD5 CHD8 CHGB CHTF18 CIAO1 CIAO2A CIC
CKAP5 CLASP2 CLEC16A CLIP1 CLK1 CLK4 CLSPN CLTC CLUH CMA1 CNDP2 CNGA3 CNIH2 CNIH3 CNKSR2 CNOT1 CNTNAP4 COBL COG4 COG8 COL11A1 COL14A1 COL16A1 COL20A1 COL22A1
COL27A1 COL4A2 COL6A5 COPS6 COPS7B COPS8 COQ2 COX20 COX6B1 COX7B COXFA4 CPEB4 CPNE1 CPNE6 CPS1 CPSF6 CRABP2 CRACDL CRB1 CREBBP CREBL2 CRELD1 CRTC2 CRYZL1 CSDE1
CSF1R CSMD2 CSMD3 CST3 CSTB CSTF1 CTDSPL2 CTNNA2 CTNNA3 CTR9 CTTNBP2 CUL2 CUL4B CWF19L1 CXorf65 DAB1 DAB2IP DAGLB DAW1 DAXX DBN1 DBR1 DCAF10 DCAF17 DCLK2
DCP1A DCPH1 DDX47 DDX5 DDX51 DDX56 DDX60L DECR2 DENND1A DENND4A DENND4C DEPDC1B DEPTOR DGKG DHRS11 DHX30 DHX34 DHX36 DIP2B DIP2C DLD DMD DMTF1 DNAH7 DNAH9
DNAJA1 DNAJC16 DNAJC3 DNMT3A DNMT3B DNTTIP1 DOCK1 DOCK4 DPAGT1 DPY19L2 DRAXIN DSTYK DTX1 DUS3L DUSP12 DUSP14 DUSP2 DYNC1H1 DYNC2LI1 DZIP1 E2F5 ECD ECH1 ECHDC2 ECPAS
ECT2 EDC3 EDEM3 EEF1A1 EEF1AKMT1 EEF1D EEFSEC EIF2AK1 EIF2AK2 EIF2S3 EIF3B EIF3L EIF4G1 EIF5A EIF5B ELAPOR1 ELMOD3 ELOVL5 ELP2 ELP4 ELP5 EMP3 ENDOV ENGASE ENO1
ENPEP ENTREP1 EP300 EPHA6 ERAP1 ERF ERGIC1 ESRRB ESRRG ETNPPL EWSR1 EXOC2 EXTL1 FAM117B FAM168B FAM171B FAM193B FAM221A FAM241A FAM32A FAM53B FAM76B FANCD2 FANCI FASTKD1
FASTKD2 FBLN1 FBXO10 FBXO22 FBXO25 FBXO47 FBXO6 FBXO8 FBXW11 FCAR FCGBP FCHSD1 FCHSD2 FEZ1 FHOD3 FIP1L1 FKBP5 FLII FLNB FLOT1 FLVCR1 FNBP4 FNTA FOXJ3 FOXN2
FOXR1 FRA10AC1 FRMPD4 FRY FRYL FSAF1 FST FUBP1 FUS FYCO1 GABARAPL1 GABBR1 GABBR2 GABPA GABRB3 GABRG3 GALNT1 GALNT16 GALNT18 GALNT2 GALT GANAB GANC GAPVD1 GART
GATAD2B GATB GATC GCDH GCN1 GDA GDI2 GFAP GFPT2 GGA2 GIGYF2 GIMAP2 GLIS2 GLOD4 GLS GLT1D1 GMEB1 GMNN GMPR2 GNE GOLGA5 GPC1 GPR137 GPR155 GPR161
GPR180 GPR39 GRHL3 GRIA2 GRIK3 GRIK4 GRK2 GRM2 GRM8 GRSF1 GSDME GSN GTF3C4 GUF1 H6PD HARBI1 HBP1 HCK HCN3 HDAC9 HEATR1 HEATR3 HECTD4 HECW1 HECW2
HELZ HERC1 HERC2 HIRA HIVEP3 HLA-DOA HLCS HNRNPC HNRNPU HOOK2 HPS3 HSP90AB1 HSPA4 HSPD1 HTT HYOU1 IBTK ICAM3 ICE1 IFFO1 IFNAR1 IFRD2 IFT172 IGFBP7 IGSF11
IKBKB IKZF4 IL17RD IL5RA ILF3 IMPACT INCENP INF2 INO80 INSL6 INTS1 INTS13 INTS2 INTS4 INTS6L INTS7 IP6K1 IPO11 IPO7 IPO8 IPO9 IQGAP1 IRF7 ISOC2 ITFG2
ITGA7 ITGAV ITGAX ITGB1BP1 ITPK1 ITPKA ITPR1 ITSN1 JAKMIP2 JAZF1 KANK1 KAT6A KAT6B KATNIP KCNAB2 KCNIP3 KCNK2 KCNQ2 KCNT2 KDM3A KDM4A KDM4B KDM5A KDM5C KDM8
KHDC4 KHNYN KHSRP KIAA0586 KIAA1549 KIF13B KIF1A KIF1B KIF21B KIF2C KIF5A KIFAP3 KLC4 KLHL2 KLHL20 KLHL5 KMT2A KMT2C KNSTRN KNTC1 KPTN KSR2 KTN1 LAMB1 LAMC1
LAMTOR3 LAPTM4A LBH LCLAT1 LDHC LENG8 LGALS9 LGALS9C LIMCH1 LIMD1 LIMK1 LIMK2 LIN28A LINC02203 LIPA LMBR1L LPCAT2 LPIN2 LRCH1 LRP1 LRP1B LRRC1 LRRC34 LRRC39 LRRC41
LRRC8B LRRFIP2 LRRIQ1 LRRIQ4 LTBP4 LTN1 LYST M6PR MADD MAGI2 MAP1B MAP3K12 MAP4 MAP4K3 MAP7D3 MAPK1 MAPK8IP1 MAPKAPK2 MARCHF10 MARCHF5 MARCHF6 MARK2 MARK3 MARS1 MAST1
MASTL MATR3 MAU2 MAVS MBD1 MBOAT2 MBTD1 MBTPS1 MCCC2 MCM10 MCM6 MCM8 MCTP1 MCTS1 MCU MDGA1 MED12 MED13 MED13L MED4 MED6 MEF2A MEGF10 MEST METTL25B
METTL26 MFAP1 MFF MFSD12 MGRN1 MGST3 MIB1 MICAL3 MIPEP MKRN2 MLLT11 MMACHC MMP10 MMP20 MMP9 MND1 MON1B MRO MRPL19 MRPL50 MS4A4A MS4A6A MSL3 MSN MSX2
MTBP MTFR2 MTMR12 MTREX MTRF1L MTSS1 MVB12A MYCBP2 MYO10 MYO1C MYO3B MYO5A MYOF MYOM1 MYOM2 MYT1 MYT1L N4BP1 NAALADL2 NAB2 NAE1 NANOS3 NAP1L1 NAPG NARS2
NASP NAXD NBR1 NCAPH NCAPH2 NCBP1 NCDN NCKAP5 NCKAP5L NCOA1 NDC1 NDE1 NDOR1 NDRG2 NDUFV1 NECAP2 NEGR1 NEIL2 NEK6 NELL1 NELL2 NETO2 NF2 NFATC1 NFATC3
NFKBIA NFX1 NIPBL NIT2 NLGN3 NLGN4X NOL6 NOP56 NOTCH1 NOTCH2 NPAS3 NPR2 NPRL3 NPTX1 NPTX2 NR3C2 NRDE2 NRXN2 NSD1 NSD2 NTNG1 NUBPL NUCLEOLIN NUDT14 NUMA1
NUP155 NUP205 NUP35 NUPR1 OAS2 OGA ORC3 OSBPL2 OSBPL5 OTOA P2RX7 P4HTM PABIR3 PALS2 PAN3 PAQR4 PARK7 PARP12 PARPBP PASK PAWR PAXBP1 PCCB PCED1A PCGF5
PCNX3 PDCD11 PDCD4 PDCD5 PDE2A PDE4D PDE4DIP PDE8A PDGFD PDIA6 PDS5A PDS5B PER1 PEX1 PEX13 PFDN1 PFKFB4 PFKM PFKP PGD PHF14 PHF2 PHF3 PI4KB PIGK
PIGO PIH1D1 PIK3C2A PIK3CB PIK3CD PIK3R2 PIKFYVE PIN1 PIP4K2C PITPNM2 PKP4 PLCB3 PLD3 PLEKHA4 PLEKHB1 PLGRKT PLOD2 PLPPR4 PLXDC2 PLXNA1 PLXNA2 PMPCB PNO1 PNP PODN
POLA1 POLD3 POLE3 POLG POLL POLN POLR3B POLRMT PPEF1 PPHLN1 PPM1H PPP2R1A PPP2R3A PPP2R5D PPP3CA PPP3CC PPP6R2 PRAG1 PRDM15 PRDM4 PRDX1 PRDX4 PREB PRKCH PRKCI
PRPF19 PRPF3 PRPF8 PRPSAP1 PRRC2B PRRC2C PRSS12 PRXL2A PSMA4 PSMD12 PSMD3 PSME1 PSME3IP1 PSRC1 PTGES2 PTH1R PTPA PTPDC1 PTPN13 PTPN18 PTPRA PTPRZ1 PWWP2B PXDNL PXMP4
PXYLP1 PYGO2 R3HDM1 RAB28 RAB3GAP2 RAB3IP RABL6 RAD51AP2 RAI1 RALA RALGAPA2 RAPGEF2 RAPGEF6 RASAL1 RASAL3 RASGRP2 RB1 RBM10 RBM23 RBM25 RBM34 RCN3 RECQL4 REV3L RFXANK
RGL2 RGS19 RGS2 RGS3 RHCE RHOU RIGI RIPOR1 RNASEH2A RND3 RNF10 RNF112 RNF130 RNF138 RNF167 RNF19A RNF19B RNF20 RNF214 RNF216 RNF24 RNF25 RNF31 RNF44 RNF8
RNMT RNPEPL1 ROPN1 RPA1 RPE65 RPL35 RPN2 RPS12 RPS4X RPS6KB1 RPS9 RRAS2 RRM1 RRM2B RRP1B RSL1D1 RSPRY1 RSRC1 RTN3 RUNDC3A RUNX1 SAMD13 SAMD4A SAMD8 SATB1
SBNO1 SCAMP4 SCAP SCAPER SCCPDH SCG3 SCGB1D2 SCNN1G SCOC SCYL1 SCYL3 SDHB SDK1 SEC14L1 SEC23A SEC24A SEC63 SECISBP2L SEL1L3 SEMA6C SEPHS1 SEPTIN6 SERBP1 SERP2 SERPINA5
SERPINC1 SET SETD2 SETD5 SF1 SF3A3 SF3B1 SFPQ SGSH SH2B1 SH3D19 SHC3 SHD SHKBP1 SIGMAR1 SKIDA1 SLAMF1 SLC12A4 SLC12A6 SLC12A9 SLC19A3 SLC22A17 SLC24A4 SLC25A17 SLC25A36
SLC25A53 SLC30A3 SLC30A6 SLC30A9 SLC33A1 SLC35B3 SLC35E3 SLC35F1 SLC37A1 SLC38A3 SLC39A7 SLC39A9 SLC41A3 SLC43A2 SLC4A2 SLC4A4 SLC6A15 SLC9A1 SLC9C2 SLCO5A1 SLF2 SLTM SMAP2 SMARCA4 SMARCA5
SMARCAL1 SMC3 SMPD4 SNAP91 SNRNP200 SNRNP70 SNRPB2 SNRPE SNTG1 SNUPN SNX10 SNX14 SNX32 SORCS3 SOX5 SP110 SP4 SPAG4 SPCS1 SPDYE3 SPEG SPIN1 SPTBN4 SPTLC1 SRBD1
SRP72 SRRM1 SRSF11 SRSF3 SRSF6 SSR2 ST13 ST3GAL3 ST8SIA1 STAB1 STAG2 STAG3 STAT1 STAT2 STAU2 STIM2 STRIP2 STYXL1 SUGP2 SULF2 SULT1B1 SUMF2 SUMO2 SUPT20H SUPT6H
SUPT7L SV2A SWT1 SYMPK SYNDIG1 SYNM SYNRG SYTL2 SZT2 TAF1A TAF1B TAF4B TAMALIN TANC1 TAOK1 TAPT1-AS1 TARBP1 TARS1 TASOR2 TASP1 TBC1D10B TBC1D14 TBC1D15 TBC1D3B TBL3
TBP TCERG1 TCF12 TCF20 TCF25 TDRD10 TDRD7 TEKT5 TENM1 TENM3 TGFBRAP1 THADA THAP4 THOC1 THOC2 THOC5 THOC6 THRA THSD7B TIA1 TIE1 TIPRL TJAP1 TKT TLE1
TLE3 TM2D1 TMA16 TMBIM6 TMEM108 TMEM135 TMEM154 TMEM163 TMEM255A TMEM38A TMEM41A TMEM63B TMEM63C TMEM71 TMOD1 TMPRSS7 TMPRSS9 TNFAIP1 TNRC18 TNS2 TOPBP1 TOR1AIP2 TPM1 TPM4 TRAF5
TRAM1 TRANK1 TRAP1 TRAPPC8 TRDN TRERF1 TRIM17 TRIM22 TRIM28 TRIM33 TRIM36 TRIM58 TRIM67 TRIO TRMT2B TRO TRPC4 TRPC5 TSEN2 TSLIG3A TSPAN15 TSPAN6 TTC13 TTC3 TTC38
TTC39B TTC7A TTLL1 TTLL5 TTLL9 TUBGCP3 TXLNG TXNDC12 TXNDC16 U2AF1 UBA1 UBA2 UBA3 UBE2D2 UBE2D4 UBE2M UBE2Q2 UBE2W UBE4B UBL7 UBR5 UBXN1 UBXN11 UBXN6 UFD1
UGGT1 UHMK1 ULK4 UNC119 UNC79 UQCRH USH1C USP1 USP10 USP13 USP19 USP20 USP28 USP30 USP4 USP43 USP9X UTP11 UTP20 UTP6 UTRN VARS1 VAV2 VPS13A VPS13B
VPS13C VPS13D VPS16 VPS33B VPS52 VSTM4 VWA1 VWA3B WASHC2C WDR3 WDR33 WDR35 WDR41 WDR45 WDR5 WDR88 WNT2 WRN WWP2 XAB2 XPNPEP1 XPO6 XRCC5 XRCC6 XRN2
YTHDC2 ZAN ZBTB11 ZBTB48 ZBTB7B ZCCHC14 ZDHHC17 ZDHHC18 ZDHHC24 ZDHHC4 ZDHHC9 ZGRF1 ZKSCAN3 ZMAT3 ZMYM4 ZNF100 ZNF12 ZNF143 ZNF207 ZNF236 ZNF280D ZNF318 ZNF423 ZNF446 ZNF512B
ZNF526 ZNF528 ZNF578 ZNF581 ZNF592 ZNF598 ZNF638 ZNF687 ZNF746 ZNF76 ZNF772 ZNF776 ZNF831 ZNF93 ZSCAN18 ZSWIM8 ZUP1 ZXDC

Identifier: DOID:3070
Synonyms: glial cell tumor; glial cell tumors; glioma; gliomas; malignant glioma; malignant gliomas
Parent terms: is a cell type cancer; is a spinal disease; is a brain cancer; is a bone cancer
Child terms with annotated genes: brain glioma (31); diffuse midline glioma, H3 K27-altered (35); histone mutated tumor (7); diffuse pediatric-type high-grade glioma, H3-wildtype and IDH-wildtype (28); dysembryoplastic neuroepithelial tumor (5); malignant astrocytoma (377); oligodendroglioma (14); spinal cord glioma (2); brain stem glioma (4); mixed glioma (1); Ependymomas (56)
